368 min post first-cleavage Ce
Caenorhabditis elegans, WormBase development annotations

The time period encompassing the 368th minute post first cleavage at 20 Centigrade with respect to Sulston's lineage tree.

Identifier: WBls:0000479
Parent terms: is a occurrent; is a C. elegans life stage occurring during bean embryo; part of bean embryo Ce

Genes expressed at this stage: WBPaper00040986 (56):
tps-2, myrf-2, cep-1, rad-54.L2, eor-1, mab-5, zip-8, egl-27, sdz-28, C25D7.10, ceh-16, mnm-2, madf-10, ceh-43, dhhc-10, cnd-1, R144.3, ges-1, die-1, pgp-3, fkh-4, tbx-8, C50F7.5, gadr-1, nhr-25,
moe-3, ttx-3, nfyb-1, pal-1, cdc-5L, nhr-49, nhr-23, ceh-21, lin-39, rbm-26, lsy-27, egl-5, attf-4, saeg-2, swsn-7, pha-4, ceh-41, unc-130, ama-1, F21D5.9, ceh-6, lin-26, glp-1, nhr-171, elt-6,
alr-1, sup-37, elt-1, nhr-69, dsl-1, nhr-68
